Organism: Rattus norvegicus
Source: miEAA, GO Annotations indirect mature

microRNAs (1):
rno-miR-18a-5p

microRNA set: methylosome (GO:0034709)
